PMC2063509__F1
Homo sapiens, Harmonizome dataset PFOCR Pathway Figure Associations 2024

AUTOPHAGY: HIGHLIGHTING A NOVEL PLAYER IN THE AUTOIMMUNITY SCENARIO (Pathway Figure Optical Character Recognition, )

Study: PMC2063509
Link: https://pfocr.wikipathways.org/figures/PMC2063509__F1.html
Set type: pathway
Association: protein-pathway associations extracted from figures in published literature
Measurement: association by literature curation

Genes (7):
TNF ATG3 IGF1 ATG13 ATG7 IL4 MTOR
